miR-279-3p/286-3p/996-3p
Drosophila melanogaster, TargetScan Fly 7.2

Method: predicted from conserved seed matches in 3' UTRs; 8mer sites are usually the strongest, then 7mer-m8 and 7mer-A1

Predicted targets whose best site is 7mer-a1 (77):
Sur-8, CG5890, Samuel, dsb, Dyro, CG45064, tap, Kdm2, Cht2, INPP5E, CG4000, M7BP, Arfip, Trpm, CG14408, Pde6, TMEM216, cv-c, CG2225, CG13300, Cpr78Cc, CG45065, CG13124, CG8272, fus,
CG13398, GlcT, CG2865, msi, geko, rempA, nAChRalpha3, CG4676, nes, Icmt, cwo, CG9581, nvy, Fer1, CG7745, CG12054, CG11760, gol, CG12768, Ntmt, ect, Naa80, Synj, DIP-alpha, bcd,
CG13917, PTP-ER, Awh, Oli, CG10561, Rgk1, if, RunxA, Ncoa6, CAP, CG32532, T48, CG12024, aus, axed, kmr, CG1172, CanA1, Dys, Appl, RyR, CG15096, CG33978, CAH7, CG43078,
rho, Tollo

Predicted targets whose best site is 7mer-m8 (63):
Ac78C Atg7 B4 BTBD9 CaMKI CG10019 CG10738 CG13004 CG14440 CG14505 CG15212 CG2519 CG32333 CG32767 CG32813 CG34007 CG46306 CG6282 CG6428 CG7785 CG8500 CG9083 Cht6 DCP2 Dhit
fd3F fng fz2 gcm haf hang inv ITP Kah l(3)neo38 lab mbf1 meng milt Mp Mur18B mxt NetB Nrk obst-E Osi7 pHCl-1 Pka-R2 pod1 Ptx1
Rbp6 Rbp9 Rfx robo1 scrt Sp1 ss tamo Tie Tmx3 tnc Usp8 Uxs

Predicted targets whose best site is 8mer (78):
- Abl (Abl tyrosine kinase)
- BORCS6 (BLOC-1 related complex subunit 6)
- boss (bride of sevenless)
- brat (brain tumor)
- bru3 (bruno 3)
- bsh (brain-specific homeobox)
- Calx (Na/Ca-exchange protein)
- CARPA (Carbonic anhydrase-related protein A)
- CG11034 (uncharacterized protein)
- CG11617 (uncharacterized protein)
- CG13255 (uncharacterized protein)
- CG13344 (uncharacterized protein)
- CG13731 (uncharacterized protein)
- CG14042 (uncharacterized protein)
- CG1504 (uncharacterized protein)
- CG15097 (uncharacterized protein)
- CG15814 (uncharacterized protein)
- CG16779 (uncharacterized protein)
- CG18265 (uncharacterized protein)
- CG2061 (uncharacterized protein)
- CG2217 (uncharacterized protein)
- CG31064 (uncharacterized protein)
- CG42637 (uncharacterized protein)
- CG43739 (uncharacterized protein)
- CG8298 (uncharacterized protein)
- CG9626 (uncharacterized protein)
- ChAT (Choline acetyltransferase)
- Dab (Disabled)
- dtn (detonator)
- elav (embryonic lethal abnormal vision)
- Elk (Eag-like K[+] channel)
- esg (escargot)
- ewg (erect wing)
- ex (expanded)
- exex (extra-extra)
- Fife (fife)
- G9a (G9a)
- Gbs-76A (Glycogen binding subunit 76A)
- gogo (golden goal)
- Gyc76C (Guanylyl cyclase at 76C)
- hep (hemipterous)
- Hey (Hairy/E(spl)-related with YRPW motif)
- Hip14 (Huntingtin-interacting protein 14)
- HPS1 (Hermansky-Pudlak Syndrome 1)
- Hr38 (Hormone receptor-like in 38)
- insb (insensible)
- Kpc1 (Kip1 ubiquitination-promoting complex subunit 1)
- Kpc2 (Kip1 ubiquitination-promoting complex subunit 2)
- ktub (king tubby)
- Lap1 (Lap1)
- Mgat2 (Mannosyl (alpha-1,6-)-glycoprotein beta-1,2-N-acetylglucosaminyltransferase)
- Mtl (Mig-2-like)
- neo (neyo)
- nerfin-1 (nervous fingers 1)
- neur (neuralized)
- onecut (onecut)
- P5CDh1 (delta-1-Pyrroline-5-carboxylate dehydrogenase 1)
- PIG-F (Phosphatidylinositol glycan anchor biosynthesis class F)
- Pkc98E (Protein C kinase 98E)
- Pkcdelta (Protein kinase C delta)
- Pph13 (PvuII-PstI homology 13)
- ps (pasilla)
- Pvf2 (PDGF- and VEGF-related factor 2)
- Pvf3 (PDGF- and VEGF-related factor 3)
- ru (roughoid)
- Saf-B (Scaffold attachment factor B)
- Sas-6 (Spindle assembly abnormal 6)
- sc (scute)
- sky (skywalker)
- SP555 (SP555)
- sug (sugarbabe)
- tinc (tincar)
- Toll-9 (Toll-9)
- twe (twine)
- upd1 (unpaired 1)
- Vha68-1 (Vacuolar H[+] ATPase 68kD subunit 1)
- x16 (x16 splicing factor)
- Zasp66 (Z band alternatively spliced PDZ-motif protein 66)
